Organism: Homo sapiens
Source: Harmonizome dataset PFOCR Pathway Figure Associations 2023
Set type: pathway

Genes (33):
- ATG3 (autophagy related 3)
- PI3 (peptidase inhibitor 3)
- ATG4B (autophagy related 4B cysteine peptidase)
- MTOR (mechanistic target of rapamycin kinase)
- PTEN (phosphatase and tensin homolog)
- TSC2 (TSC complex subunit 2)
- BCL2 (BCL2 apoptosis regulator)
- MAP1B (microtubule associated protein 1B)
- XRCC3 (X-ray repair cross complementing 3)
- BAX (BCL2 associated X, apoptosis regulator)
- AKT1 (AKT serine/threonine kinase 1)
- DAPK1 (death associated protein kinase 1)
- GNAI3 (G protein subunit alpha i3)
- ATG5 (autophagy related 5)
- UVRAG (UV radiation resistance associated)
- CENPE (centromere protein E)
- GNAI1 (G protein subunit alpha i1)
- ATG10 (autophagy related 10)
- MAPK1 (mitogen-activated protein kinase 1)
- ATG7 (autophagy related 7)
- GPSM1 (G protein signaling modulator 1)
- NDEL1 (nudE neurodevelopment protein 1 like 1)
- DISC1 (DISC1 scaffold protein)
- RGS19 (regulator of G protein signaling 19)
- INSC (INSC spindle orientation adaptor protein)
- KIF15 (kinesin family member 15)
- GNAI2 (G protein subunit alpha i2)
- NBR1 (NBR1 autophagy cargo receptor)
- TP53 (tumor protein p53)
- WDFY3 (WD repeat and FYVE domain containing 3)
- PARP1 (poly(ADP-ribose) polymerase 1)
- BAK1 (BCL2 antagonist/killer 1)
- EGFR (epidermal growth factor receptor)

Gene set: PMC3046063__F7
Proposed working model and protein-protein interaction map (Pathway Figure Optical Character Recognition, )
Study: PMC3046063
Link: https://pfocr.wikipathways.org/figures/PMC3046063__F7.html
